Cell type: Cancer stem cell, Undefined, Glioblastoma
Species: Homo sapiens
Database: CellMarker 2.0
Papers: Aldehyde dehydrogenase 1 positive glioblastoma cells show brain tumor stem cell capacity. Neuro-oncology 2010 (PMID 20627895) | uPAR and cathepsin B knockdown inhibits radiation-induced PKC integrated integrin signaling to the cytoskeleton of glioma-initiating cells. International journal of oncology 2012 (PMID 22641287) | Cancer Stem Cell Hierarchy in Glioblastoma Multiforme. Frontiers in surgery 2016 (PMID 27148537) | Cancer stem cell-targeted therapeutics and delivery strategies. Expert opinion on drug delivery 2016 (PMID 27866420) | Isolation of Glioblastoma Stem Cells with Flow Cytometry. Methods in molecular biology (Clifton, N.J.) 2018 (PMID 29392691) | Identification of Tumor Antigens and Immune Subtypes of Glioblastoma for mRNA Vaccine Development. Frontiers in immunology 2022 (PMID 35185876)
Tissue: Undefined
Condition: Glioblastoma

Marker genes (15):
- ALDH1A1 (aldehyde dehydrogenase 1 family member A1): reported as ALDH1; experiment (PMID 20627895)
- CD44 (CD44 molecule (IN blood group)): review (PMID 27148537)
- EGFRvIII: review (PMID 27866420)
- FUT4 (fucosyltransferase 4): reported as SSEA-1; review (PMID 27866420)
- GFAP (glial fibrillary acidic protein): review (PMID 27148537)
- Integrin alpha 6: review (PMID 27866420)
- KLF4 (KLF transcription factor 4): review (PMID 27148537)
- MYC (MYC proto-oncogene, bHLH transcription factor): reported as c-Myc; review (PMID 27148537)
- NANOG (Nanog homeobox): review (PMID 27148537)
- Nestin: review (PMID 27148537)
- POU5F1 (POU class 5 homeobox 1): reported as OCT4; review (PMID 27148537)
- PROM1 (prominin 1): reported as CD133; experiment (PMID 22641287, 29392691, 35185876); review (PMID 27148537, 27866420)
- SALL4 (spalt like transcription factor 4): review (PMID 27148537)
- SOX2 (SRY-box transcription factor 2): review (PMID 27148537)
- STAT3 (signal transducer and activator of transcription 3): review (PMID 27148537)
